microRNA set: Neck
Species: Mus musculus
Database: miEAA, miRWalk Organs mature

microRNAs (2):
mmu-miR-204-5p, mmu-miR-21a-5p
